Pathway: CD22 mediated BCR regulation
Species: Rattus norvegicus
Database: Reactome, Enrichment Map gene sets
Identifier: 10186585
Note: members projected from human orthologs

Genes (97):
Igkvl10 ENSRNOG00000065181 ENSRNOG00000070810 ENSRNOG00000068381 ENSRNOG00000066812 ENSRNOG00000066926 ENSRNOG00000070933 ENSRNOG00000062762 AABR07065782.1 AABR07065808.1 ENSRNOG00000065237 ENSRNOG00000066904 ENSRNOG00000067010 ENSRNOG00000066380 ENSRNOG00000068847 ENSRNOG00000065629 ENSRNOG00000069193 ENSRNOG00000070192 ENSRNOG00000070812 Igkvl12 Igkvl13 ENSRNOG00000064041 ENSRNOG00000062976 ENSRNOG00000062682 ENSRNOG00000068499
Lyn ENSRNOG00000064245 ENSRNOG00000070244 AABR07065813.1 ENSRNOG00000066406 ENSRNOG00000065670 AABR07034730.2 ENSRNOG00000067025 ENSRNOG00000065160 Ptpn6 Igll1 ENSRNOG00000065855 ENSRNOG00000064085 ENSRNOG00000069766 Cd79a Iglc1 ENSRNOG00000064582 ENSRNOG00000065564 Ighl4 ENSRNOG00000067516 ENSRNOG00000063791 ENSRNOG00000063550 ENSRNOG00000066971 ENSRNOG00000065690 ENSRNOG00000066431
ENSRNOG00000070091 ENSRNOG00000066072 ENSRNOG00000071091 ENSRNOG00000070816 ENSRNOG00000062853 ENSRNOG00000071049 AABR07065812.2 Igkvl-ps6 ENSRNOG00000063340 Igkv8-30l1 ENSRNOG00000066010 ENSRNOG00000070832 ENSRNOG00000067679 ENSRNOG00000064061 ENSRNOG00000068059 ENSRNOG00000069901 ENSRNOG00000067603 ENSRNOG00000066922 ENSRNOG00000063422 ENSRNOG00000067273 ENSRNOG00000069491 ENSRNOG00000069828 ENSRNOG00000069940 ENSRNOG00000062324 ENSRNOG00000063572
ENSRNOG00000063341 ENSRNOG00000066814 ENSRNOG00000063329 ENSRNOG00000065406 AABR07060971.1 ENSRNOG00000068055 AABR07061001.1 ENSRNOG00000066785 ENSRNOG00000062915 ENSRNOG00000066203 Cd22 ENSRNOG00000065675 ENSRNOG00000069427 ENSRNOG00000063707 ENSRNOG00000070247 ENSRNOG00000067883 Cd79b ENSRNOG00000064481 ENSRNOG00000067233 Igkv2-112l1 ENSRNOG00000063148 ENSRNOG00000067643
